Disease: MERRF Syndrome
Species: Danio rerio
Database: Alliance of Genome Resources disease annotations
Description: A mitochondrial encephalomyopathy characterized clinically by a mixed seizure disorder, myoclonus, progressive ataxia, spasticity, and a mild myopathy. Dysarthria, optic atrophy, growth retardation, deafness, and dementia may also occur. This condition tends to present in childhood and to be transmitted via maternal lineage. Muscle biopsies reveal ragged-red fibers and respiratory chain enzymatic defects. (From Adams et al., Principles of Neurology, 6th ed, p986)
Identifier: DOID:310
Synonyms: Fukuhara Disease; Fukuhara Syndrome; Merff Syndrome; MERRF; Myoclonic Epilepsy and Ragged Red Fibers; Myoclonic Epilepsy Associated with Ragged Red Fibers
Parent terms: is a syndrome; is a mitochondrial encephalomyopathy; is a progressive myoclonus epilepsy; is a Metabolic Brain Diseases, Inborn
Evidence codes: IEA electronic annotation

Associated genes (1):
- trmu (tRNA 5-methylaminomethyl-2-thiouridylate methyltransferase): implicated via orthology, IEA based on SLM3 (Sce)
